# gallbladder cancer

Organism: Homo sapiens
Source: Rat Genome Database disease ontology annotations
Evidence codes: IAGP association of genotype and phenotype; IEP expression pattern

A biliary tract cancer that is located in the gallbladder.

Genes annotated directly (25):
- DPYD (dihydropyrimidine dehydrogenase): disease progression, IEP PMID:16619549
- RICTOR (RPTOR independent companion of MTOR complex 2): IAGP PMID:24508317
- BUB1B (BUB1 mitotic checkpoint serine/threonine kinase B): IEP PMID:18497548
- CYP1A1 (cytochrome P450 family 1 subfamily A member 1): IAGP PMID:18287863; IAGP PMID:18990008
- APOE (apolipoprotein E): susceptibility, IAGP PMID:18296645
- BRAF (B-Raf proto-oncogene, serine/threonine kinase): IAGP from ClinVar
- JUNB (JunB proto-oncogene, AP-1 transcription factor subunit): exacerbates, IEP PMID:26318166
- CALR (calreticulin): exacerbates, IEP PMID:33591948
- CYP17A1 (cytochrome P450 family 17 subfamily A member 1): susceptibility, IAGP PMID:16381022
- CTNNB1 (catenin beta 1): IAGP from ClinVar PMID:10597266
- AXIN2 (axin 2): disease progression, IAGP PMID:26715268
- GLI1 (GLI family zinc finger 1): disease progression, IAGP PMID:26715268
- KRAS (KRas proto-oncogene, GTPase): IAGP from ClinVar PMID:15696205
- APC (APC regulator of Wnt signaling pathway): disease progression, IAGP PMID:26715268
- LRP1B (LDL receptor related protein 1B): ameliorates, IAGP PMID:32898339
- XRCC1 (X-ray repair cross complementing 1): susceptibility, IAGP PMID:19266243
- APOB (apolipoprotein B): IAGP PMID:20082485 | susceptibility, IAGP PMID:17696941
- EGF (epidermal growth factor): IEP PMID:8093356 | susceptibility, IAGP PMID:18571008
- TP53 (tumor protein p53): IAGP from ClinVar PMID:11370630
- PIK3CA (phosphatidylinositol-4,5-bisphosphate 3-kinase catalytic subunit alpha): IAGP from ClinVar PMID:15016963
- RBP4 (retinol binding protein 4): disease progression, IEP PMID:37273108
- GSTM1 (glutathione S-transferase mu 1): IEP PMID:26925680
- SMAD4 (SMAD family member 4): IAGP from ClinVar PMID:10479724
- CCR5 (C-C motif chemokine receptor 5): onset, IAGP PMID:18405329
- KEAP1 (kelch like ECH associated protein 1): IAGP PMID:18692501

Further genes annotated to more specific terms (21):
DDR2, MIR155, PTCH1, TGFA, CDK1, ACTR3, BIRC3, TJP1, ABO, GPX3, UBR5, RAC1, TYMP, CLPTM1L, TERT, IFITM1, IL10, MTUS1, ACE, ANTXR1, CFL1

Identifier: DOID:3121
Synonyms: cancer of gallbladder; gallbladder Ca; gall bladder cancer; gall bladder cancers; gallbladder cancers; localized malignant gallbladder neoplasm
Parent terms: is a biliary tract cancer; is a Gallbladder Neoplasms
Child terms with annotated genes: gallbladder carcinoma (21)
